# asbestosis

Organism: Homo sapiens
Source: Alliance of Genome Resources disease annotations
Evidence codes: IAGP association of genotype and phenotype; IDA direct assay; IEA electronic annotation; IEP expression pattern

A pneumoconiosis caused by inhalation and retention of asbestos fibers.

Associated genes (6):
- CHIT1 (chitinase 1): implicated, IDA PMID:19347743
- CYP2E1 (cytochrome P450 family 2 subfamily E member 1): marker, IEP PMID:20514434
- EPHX1 (epoxide hydrolase 1): implicated, IAGP PMID:17159790
- GSTM1 (glutathione S-transferase mu 1): implicated, IAGP PMID:9055949
- NOS2 (nitric oxide synthase 2): marker via orthology, IEA based on Nos2 (Rno)
- TNC (tenascin C): marker, IEP PMID:10950882

Identifier: DOID:10320
Synonyms: Asbestoses; Idiopathic Interstitial Pneumonitis - from Asbestos Exposure; Pulmonary Fibrosis - from Asbestos Exposure
Parent terms: is a pneumoconiosis
